Set: 16391795-Table4
Species: Homo sapiens
Database: Enrichr library GeneSigDB
Study: PMID:16391795
Set type: gene signatures transcribed from tables of published papers
Resource: https://pubmed.ncbi.nlm.nih.gov/22110038/

Genes (17):
AL162727.1, AL512785.2, AP1M2, APBB2, CCT6B, CDK14, CDK5RAP3, CLCN3, EDDM3B, JUNB, KLK11, NFIX, PPM1G, SLC9A7, THY1, UMPS, ZFR
